Gene set: CCL21
Species: Homo sapiens
Database: Harmonizome dataset Guide to Pharmacology Protein Ligands of Receptors
Description: chemokine (C-C motif) ligand 21. This antimicrobial gene is one of several CC cytokine genes clustered on the p-arm of chromosome 9. Cytokines are a family of secreted proteins involved in immunoregulatory and inflammatory processes. The CC cytokines are proteins characterized by two adjacent cysteines. Similar to other chemokines the protein encoded by this gene inhibits hemopoiesis and stimulates chemotaxis. This protein is chemotactic in vitro for thymocytes and activated T cells, but not for B cells, macrophages, or neutrophils. The cytokine encoded by this gene may also play a role in mediating homing of lymphocytes to secondary lymphoid organs. It is a high affinity functional ligand for chemokine receptor 7 that is expressed on T and B lymphocytes and a known receptor for another member of the cytokine family (small inducible cytokine A19). [provided by RefSeq, Sep 2014] (NCBI Entrez Gene Database, 6366)
Link: http://www.guidetopharmacology.org/GRAC/LigandDisplayForward?ligandId=6366
Set type: ligand (protein)
Association: receptor-ligand (protein) associations by expert curation
Measurement: association by literature curation

Genes (2):
- CCR7 (C-C motif chemokine receptor 7)
- ACKR4 (atypical chemokine receptor 4)
